Set: intracellular membrane-bounded organelle (part 3 of 4)
Species: Homo sapiens
Database: Harmonizome dataset LOCATE Predicted Protein Localization Annotations
Description: Organized structure of distinctive morphology and function, bounded by a single or double lipid bilayer membrane and occurring within the cell. Includes the nucleus, mitochondria, plastids, vacuoles, and vesicles. Excludes the plasma membrane. (Gene Ontology, GO_0043231)
Link: http://locate.imb.uq.edu.au/searchpages/HumanGO:0043231.shtml
Set type: cellular component
Association: protein-cellular component associations by sequence similarity to localization sequences
Measurement: association by computational motif search

Genes, continued:
KRT18P48, KRT18P51, KRT18P8, KRT19, KRT2, KRT20, KRT23, KRT24, KRT25, KRT26, KRT27, KRT28, KRT3, KRT42P, KRT5, KRT6A, KRT6B, KRT6C, KRT7, KRT71, KRT72, KRT73, KRT74, KRT75, KRT76,
KRT77, KRT78, KRT79, KRT8, KRT80, KRT84, KRT8P11, KRT8P47, KRT9, KRTAP10-9, KRTAP19-5, KRTAP27-1, KRTAP4-11, KRTAP5-1, KRTAP5-9, KRTCAP2, KRTCAP3, KRTDAP, KSR1, KSR2, KTI12, KXD1, KY, KYAT1, KYAT3,
L1CAM, L2HGDH, L3HYPDH, L3MBTL1, L3MBTL2, L3MBTL3, L3MBTL4, LACRT, LACTB, LACTB2, LAD1, LAG3, LAGE3, LAIR1, LAIR2, LAMA1, LAMA2, LAMA3, LAMA4, LAMC3, LAMP1, LAMTOR1, LAMTOR2, LAMTOR3, LAMTOR4,
LAMTOR5, LANCL1, LANCL2, LANCL3, LAPTM4A, LAPTM4B, LAPTM5, LARGE1, LARGE2, LARP1, LARP1B, LARP1BP1, LARP1BP3, LARP4, LARP4B, LARP6, LARP7, LARS2, LAS1L, LASP1, LAT, LAT2, LATS1, LATS2, LAX1,
LAYN, LBR, LBX1, LBX2, LCA5, LCA5L, LCLAT1, LCMT1, LCMT2, LCN1, LCN10, LCN12, LCN15, LCN1P1, LCN1P2, LCN2, LCN6, LCN9, LCOR, LCORL, LCP2, LDB1, LDB2, LDB3, LDHAL6B,
LDHAP3, LDHD, LDLRAD1, LDLRAD4, LDLRAP1, LDOC1, LEF1, LELP1, LEMD1, LEMD2, LEMD3, LENG1, LENG8, LENG9, LEO1, LEPROT, LEPROTL1, LETM1, LETM2, LETMD1, LETR1, LEUTX, LFNG, LGALS12, LGALS16,
LGALS3, LGALS4, LGALS8, LGALS9, LGI1, LGI2, LGI3, LGI4, LGMN, LGR6, LHCGR, LHFPL1, LHFPL3, LHFPL3-AS1, LHFPL6, LHPP, LHX1, LHX2, LHX3, LHX4, LHX5, LHX6, LHX8, LHX9, LIAS,
LIAT1, LIFR, LIG1, LIG3, LIG4, LILRA1, LILRA2, LILRA3, LILRA4, LILRA5, LILRA6, LILRB1, LILRB3, LILRB4, LILRB5, LIMA1, LIMCH1, LIMD1, LIMD1-AS1, LIMD2, LIME1, LIMK1, LIMK2, LIMS1, LIMS2,
LIN28A, LIN28B, LIN37, LIN52, LIN7B, LIN9, LINC-PINT, LINC00174, LINC00200, LINC00205, LINC00208, LINC00239, LINC00242, LINC00243, LINC00260, LINC00303, LINC00304, LINC00305, LINC00308, LINC00310, LINC00313, LINC00315, LINC00326, LINC00328, LINC00452,
LINC00467, LINC00469, LINC00471, LINC00472, LINC00474, LINC00479, LINC00482, LINC00485, LINC00520, LINC00526, LINC00527, LINC00575, LINC00607, LINC00615, LINC00632, LINC00639, LINC00654, LINC00664, LINC00693, LINC00710, LINC00842, LINC00865, LINC00869, LINC00879, LINC00898,
LINC00900, LINC00907, LINC00922, LINC00954, LINC00960, LINC00971, LINC00997, LINC01002, LINC01011, LINC01019, LINC01104, LINC01116, LINC01118, LINC01120, LINC01122, LINC01128, LINC01138, LINC01144, LINC01148, LINC01168, LINC01189, LINC01192, LINC01235, LINC01242, LINC01260,
LINC01344, LINC01446, LINC01465, LINC01501, LINC01521, LINC01545, LINC01547, LINC01548, LINC01551, LINC01556, LINC01560, LINC01588, LINC01599, LINC01618, LINC01620, LINC02145, LINC02167, LINC02210, LINC02691, LINC02693, LINC02694, LINC02817, LINC02860, LINC02870, LINC02872,
LINC02875, LINC02897, LINC02898, LINC02899, LINC02905, LINC02906, LINC02907, LINC02908, LINC02914, LINC02915, LINC03033, LINC03040, LINC03041, LINC03042, LINC03124, LIPA, LIPE, LIPF, LIPJ, LIPK, LIPM, LIPN, LIPT2, LIX1, LIX1L,
LKAAEAR1, LLGL1, LLGL2, LLPH, LMAN1, LMAN1L, LMAN2, LMAN2L, LMBR1, LMBRD1, LMBRD2, LMCD1, LMF1, LMF2, LMLN, LMNA, LMNB1, LMNB2, LMNTD2, LMO1, LMO2, LMO4, LMO7, LMOD2, LMOD3,
LMTK1, LMTK2, LMX1A, LMX1B, LNP1, LNPK, LNX1, LNX2, LOC100506127, LOC100653049, LOC101929876, LOC101930072, LOC102724334, LOC102724488, LOC102724631, LOC102724985, LOC102725016, LOC102725035, LOC102725135, LOC113230, LOC126860, LOC127011, LOC131055, LOC139542, LOC142937,
LOC145837, LOC149351, LOC150051, LOC150776, LOC151174, LOC151760, LOC199882, LOC200726, LOC202181, LOC255187, LOC283440, LOC283683, LOC283710, LOC283804, LOC283914, LOC284009, LOC284023, LOC284395, LOC284577, LOC284912, LOC285095, LOC285299, LOC285442, LOC285484, LOC285697,
LOC285768, LOC285847, LOC286094, LOC286177, LOC286297, LOC339529, LOC340089, LOC340113, LOC340268, LOC342293, LOC343052, LOC344065, LOC387939, LOC388210, LOC388282, LOC388436, LOC388553, LOC388572, LOC388780, LOC388813, LOC389033, LOC389405, LOC389607, LOC389842, LOC389895,
LOC389906, LOC390705, LOC390760, LOC390876, LOC390937, LOC390998, LOC391343, LOC391405, LOC391742, LOC391746, LOC392145, LOC392364, LOC393078, LOC399715, LOC399815, LOC400099, LOC400655, LOC400682, LOC400768, LOC400867, LOC400879, LOC400927, LOC400958, LOC401002, LOC401052,
LOC401068, LOC401220, LOC401317, LOC401320, LOC401357, LOC401410, LOC401442, LOC401703, LOC401957, LOC402175, LOC402269, LOC402634, LOC402715, LOC439994, LOC440040, LOC440330, LOC440386, LOC440434, LOC440864, LOC440895, LOC440910, LOC440982, LOC441052, LOC441081, LOC441124,
LOC441155, LOC441204, LOC441239, LOC441241, LOC441259, LOC441268, LOC441454, LOC441488, LOC441511, LOC441528, LOC441601, LOC441666, LOC441870, LOC441907, LOC441956, LOC442060, LOC442064, LOC442293, LOC442382, LOC442427, LOC442446, LOC442465, LOC442572, LOC51145, LOC541473,
LOC642204, LOC642335, LOC642355, LOC642361, LOC642366, LOC642423, LOC642441, LOC642502, LOC642574, LOC642643, LOC642648, LOC642669, LOC642677, LOC642730, LOC642776, LOC642852, LOC642929, LOC642943, LOC642969, LOC643072, LOC643085, LOC643201, LOC643327, LOC643339, LOC643355,
LOC643373, LOC643381, LOC643438, LOC643441, LOC643486, LOC643496, LOC643513, LOC643520, LOC643542, LOC643554, LOC643576, LOC643630, LOC643675, LOC643770, LOC643888, LOC643896, LOC644006, LOC644058, LOC644090, LOC644135, LOC644172, LOC644215, LOC644265, LOC644277, LOC644357,
LOC644383, LOC644422, LOC644504, LOC644525, LOC644554, LOC644584, LOC644656, LOC644717, LOC644727, LOC644762, LOC644794, LOC644838, LOC644852, LOC644893, LOC645086, LOC645139, LOC645262, LOC645263, LOC645321, LOC645434, LOC645481, LOC645485, LOC645553, LOC645598, LOC645645,
LOC645752, LOC645852, LOC645937, LOC645967, LOC646012, LOC646014, LOC646066, LOC646071, LOC646179, LOC646197, LOC646227, LOC646241, LOC646268, LOC646471, LOC646482, LOC646484, LOC646588, LOC646626, LOC646652, LOC646674, LOC646719, LOC646736, LOC646767, LOC646778, LOC646853,
LOC646862, LOC646903, LOC646927, LOC646938, LOC646970, LOC646976, LOC647145, LOC647208, LOC647275, LOC647323, LOC647481, LOC647654, LOC647983, LOC648570, LOC648761, LOC648934, LOC648987, LOC648999, LOC649133, LOC649201, LOC649238, LOC649294, LOC649305, LOC649330, LOC649935,
LOC650024, LOC650157, LOC651714, LOC653071, LOC653155, LOC653160, LOC653303, LOC653380, LOC653541, LOC653581, LOC653631, LOC653653, LOC654342, LOC727799, LOC727919, LOC728660, LOC728819, LOC728877, LOC729078, LOC729316, LOC729458, LOC729545, LOC730668, LOC93432, LOC93463,
LONP1, LONP2, LONRF1, LONRF2, LONRF3, LORICRIN, LPA, LPCAT1, LPCAT2, LPCAT3, LPCAT4, LPGAT1, LPIN1, LPIN2, LPIN3, LPL, LPO, LPP, LPXN, LRATD1, LRBA, LRCH1, LRCH2, LRCH3, LRCH4,
LRFN4, LRG1, LRGUK, LRIF1, LRIG1, LRIG2, LRIT3, LRMDA, LRP1, LRP10, LRP12, LRP1B, LRP5, LRP8, LRPAP1, LRPPRC, LRR1, LRRC1, LRRC10, LRRC10B, LRRC14, LRRC14B, LRRC15, LRRC17, LRRC19,
LRRC20, LRRC23, LRRC25, LRRC26, LRRC27, LRRC28, LRRC31, LRRC34, LRRC36, LRRC37A, LRRC37A3, LRRC37A5P, LRRC37B, LRRC40, LRRC41, LRRC42, LRRC43, LRRC45, LRRC49, LRRC56, LRRC57, LRRC58, LRRC59, LRRC61, LRRC63,
LRRC66, LRRC7, LRRC71, LRRC73, LRRC74A, LRRC74B, LRRC75A, LRRC75B, LRRC77P, LRRC8A, LRRC8B, LRRC8D, LRRC8E, LRRCC1, LRRD1, LRRFIP1, LRRFIP2, LRRIQ3, LRRK1, LRRK2, LRRN1, LRRN2, LRRN3, LRRN4, LRRTM2,
LRRTM4, LRSAM1, LRTM1, LRTM3, LRWD1, LSAMP, LSG1, LSM1, LSM10, LSM11, LSM12, LSM12P1, LSM14A, LSM14B, LSM2, LSM3, LSM4, LSM5, LSM6, LSM7, LSM8, LSMEM1, LSP1, LSR, LSS,
LST1, LTA, LTAP1, LTB, LTBP1, LTBP2, LTBP3, LTBP4, LTF, LTK, LTV1, LUC7L, LUC7L2, LUC7L3, LURAP1L, LUZP1, LUZP2, LUZP4, LVRN, LY6G5B, LY6G5C, LY6K, LY6S-AS1, LY9, LYG1,
LYL1, LYLDT1, LYPD1, LYPD3, LYPD5, LYPD8, LYPLA1, LYPLA2, LYPLAL1, LYRM1, LYRM2, LYRM4, LYRM7, LYRM9, LYSMD1, LYSMD2, LYSMD3, LYSMD4, LYST, LZTS1, LZTS2, M6PR, MAB21L2, MAB21L3, MAB21L4,
MACC1, MACF1, MACROD1, MACROD2, MACROH2A1, MACROH2A2, MAD1L1, MAD2L1, MAD2L1BP, MAD2L2, MADCAM1, MADD, MAEA, MAEL, MAF, MAFA, MAFB, MAFF, MAFG, MAFK, MAGEA10, MAGEA12, MAGEA5P, MAGEA8, MAGEB1,
MAGEB17, MAGEB18, MAGEB2, MAGEB3, MAGEB4, MAGEB6, MAGEB6B, MAGEC1, MAGEC3, MAGED1, MAGED2, MAGED4, MAGED4B, MAGEE1, MAGEF1, MAGEH1, MAGEL2, MAGI1, MAGI2, MAGIX, MAGT1, MAIP1, MAJIN, MAK, MAK16,
MALSU1, MAMDC2, MAML1, MAML2, MAML3, MAMLD1, MAMSTR, MAN1A1, MAN1A2, MAN1B1, MAN1C1, MAN2A1, MAN2A2, MAN2B1, MAN2B2, MAN2C1, MANBA, MANEA, MANEAL, MANF, MAP10, MAP1A, MAP1B, MAP1LC3A, MAP1LC3B,
MAP1LC3B2, MAP1LC3BP1, MAP1LC3C, MAP1S, MAP2, MAP2K5, MAP2K7, MAP3K1, MAP3K10, MAP3K11, MAP3K12, MAP3K13, MAP3K14, MAP3K19, MAP3K2, MAP3K21, MAP3K3, MAP3K4, MAP3K6, MAP3K7, MAP3K7CL, MAP3K9, MAP4, MAP4K4, MAP4K5,
MAP6, MAP6D1, MAP7, MAP7D1, MAP7D2, MAP7D3, MAP9, MAPK13, MAPK14, MAPK15, MAPK1IP1L, MAPK3, MAPK4, MAPK7, MAPK8, MAPK8IP1, MAPK8IP1P1, MAPK8IP2, MAPK8IP3, MAPKAP1, MAPKAPK2, MAPKBP1, MAPT, MARCHF10, MARCHF11,
MARCHF2, MARCHF3, MARCHF4, MARCHF6, MARCHF7, MARCHF9, MARCKS, MARCKSL1, MARF1, MARK1, MARK2, MARK3, MARK4, MARS1, MARVELD2, MARVELD3, MASP2, MAST1, MAST2, MAST3, MAST4, MASTL, MAT1A, MAT2B, MATCAP1,
MATCAP2, MATK, MATN3, MATN4, MATR3, MAVS, MAX, MAZ, MB21D2, MBD1, MBD2, MBD3, MBD3L1, MBD3L2, MBD3L4, MBD3L5, MBD4, MBD5, MBD6, MBIP, MBLAC1, MBNL1, MBNL3, MBOAT1, MBOAT2,
MBOAT4, MBOAT7, MBP, MBTD1, MBTPS1, MBTPS2, MC1R, MCAT, MCC, MCCC1, MCCC2, MCCD1, MCEE, MCF2L, MCF2L2, MCFD2, MCHR1, MCIDAS, MCL1, MCM10, MCM2, MCM3, MCM3AP, MCM4, MCM5,
MCM6, MCM7, MCM8, MCM9, MCMDC2, MCOLN1, MCOLN2, MCPH1, MCRIP2, MCRS1, MCTP1, MCTP2, MCU, MCUR1, MDC1, MDFI, MDFIC, MDGA1, MDH1, MDH1B, MDH2, MDM2, MDM4, MDP1, ME2,
ME3, MEAF6, MECOM, MECP2, MECR, MED1, MED12, MED12L, MED13, MED13L, MED14, MED15, MED16, MED17, MED19, MED20, MED21, MED22, MED25, MED26, MED27, MED28, MED29, MED30, MED31,
MED4, MED6, MED7, MED8, MED9, MEDAG, MEF2A, MEF2B, MEF2C, MEF2D, MEFV, MEGF11, MEGF6, MEI1, MEIG1, MEIOC, MEIS1, MEIS2, MEIS3, MEN1, MEOX1, MEOX2, MEPCE, MESD, MESP1,
MESP2, MEST, METAP1, METAP1D, METAP2, METRN, METRNL, METTL1, METTL14, METTL15, METTL16, METTL17, METTL21C, METTL22, METTL23, METTL24, METTL25, METTL25B, METTL26, METTL2A, METTL2B, METTL3, METTL4, METTL8, METTL9,
MEX3A, MEX3B, MEX3C, MEX3D, MFAP3, MFAP3L, MFF, MFHAS1, MFN1, MFN2, MFNG, MFSD12, MFSD2A, MFSD2B, MFSD6L, MGA, MGAM, MGARP, MGAT1, MGAT2, MGAT3, MGAT4A, MGAT4B, MGAT4C, MGAT4D,
MGAT5, MGAT5B, MGC15885, MGC39545, MGME1, MGMT, MGST3, MIA2, MIA3, MIB2, MICA, MICAL1, MICAL2, MICAL3, MICALL1, MICALL2, MICOS10, MICOS13, MICU1, MICU2, MICU3, MID1, MID1IP1, MID2, MIDEAS,
MIDN, MIEF1, MIEF2, MIER1, MIER2, MIER3, MIGA2, MIIP, MILR1, MIMS1, MIMS2, MINDY1, MINDY2, MINDY3, MINDY4, MINDY4B, MINK1, MINPP1, MIPEP, MIPEPP3, MIR1-1HG, MIR1915HG, MIR3667HG, MIR3976HG, MIR4453HG,
MIR646HG, MIR663AHG, MIR7-3HG, MIR9-3HG, MIR924HG, MIS12, MIS18BP1, MISO1, MISP, MITD1, MITF, MIXL1, MKI67, MKLN1, MKNK1, MKRN1, MKRN2, MKRN3, MKRN4P, MKRN8P, MKS1, MKX, MLANA, MLEC, MLF1,
MLF2, MLH1, MLH3, MLIP, MLKL, MLLT1, MLLT10, MLLT11, MLLT3, MLLT6, MLN, MLPH, MLX, MLXIP, MLXIPL, MLYCD, MMAA, MMAB, MMACHC, MMADHC, MMD2, MMEL1, MMGT1, MMP1, MMP13,
MMP15, MMP16, MMP17, MMP19, MMP24, MMP25, MMP28, MMRN2, MMS19, MMS22L, MMUT, MN1, MNAT1, MNDA, MNMIP1, MNT, MNX1, MNX1-AS1, MOCOS, MOCS1, MOCS2, MOCS3, MOG, MOGS, MOK,
MON1A, MON1B, MON2, MOP-1, MORC3, MORC4, MORF4, MORF4L1, MORF4L2, MORN1, MOSPD1, MOSPD2, MOSPD3, MOV10, MOV10L1, MPC1, MPC1L, MPC2, MPDU1, MPDZ, MPG, MPHOSPH10, MPHOSPH6, MPHOSPH8, MPHOSPH9,
MPIG6B, MPL, MPLKIP, MPND, MPO, MPP1, MPP2, MPP3, MPP4, MPP7, MPPE1, MPPED1, MPRIP, MPST, MPV17, MPV17L, MPV17L2, MPZ, MPZL1, MPZL2, MR1, MRAP, MRE11, MREG, MRGBP,
MRGPRG, MRGPRG-AS1, MRI1, MRM1, MRM2, MRM3, MRNIP, MRO, MROH1, MROH2A, MROH2B, MROH3P, MROH5, MROH6, MROH7, MROH8, MROH9, MRPL1, MRPL10, MRPL11, MRPL12, MRPL13, MRPL14, MRPL15, MRPL16,
MRPL17, MRPL18, MRPL19, MRPL2, MRPL21, MRPL22, MRPL23, MRPL24, MRPL27, MRPL28, MRPL3, MRPL30, MRPL32, MRPL33, MRPL34, MRPL35, MRPL36, MRPL37, MRPL39, MRPL4, MRPL40, MRPL41, MRPL42, MRPL43, MRPL44,
MRPL45, MRPL45P2, MRPL46, MRPL47, MRPL49, MRPL50, MRPL51, MRPL52, MRPL53, MRPL54, MRPL55, MRPL57, MRPL9, MRPS10, MRPS11, MRPS12, MRPS14, MRPS15, MRPS16, MRPS17, MRPS18A, MRPS18B, MRPS18C, MRPS2, MRPS21,
MRPS22, MRPS23, MRPS24, MRPS25, MRPS26, MRPS27, MRPS28, MRPS30, MRPS31, MRPS33, MRPS34, MRPS35, MRPS5, MRPS6, MRPS7, MRPS9, MRRF, MRS2, MRTFA, MRTFB, MRTO4, MS4A1, MS4A10, MS4A13, MS4A14,
MS4A4E, MSANTD1, MSANTD2, MSANTD4, MSC, MSGN1, MSH2, MSH3, MSH4, MSH5, MSH6, MSI1, MSI2, MSL1, MSL2, MSL3, MSL3B, MSLN, MSLNL, MSMO1, MSRA, MSRB2, MSRB3, MSS51, MST1R,
MSTO1, MSX1, MSX2, MT-CO3, MTA1, MTA2, MTA3, MTARC1, MTARC2, MTBP, MTCH1, MTCH2, MTCL1, MTCL2, MTCP1, MTDH, MTERF1, MTERF2, MTERF3, MTERF4, MTF1, MTF2, MTFMT, MTFP1, MTFR1,
MTFR2, MTG1, MTG2, MTHFD1L, MTHFD2, MTHFD2L, MTHFR, MTHFSD, MTIF2, MTIF3, MTM1, MTMR1, MTMR10, MTMR11, MTMR14, MTMR2, MTMR3, MTMR6, MTMR7, MTMR8, MTMR9, MTNAP1, MTO1, MTOR, MTRES1,
MTREX, MTRF1L, MTRFR, MTRR, MTSS1, MTSS2, MTTP, MTUS1, MTX1, MTX3, MUC1, MUC12, MUC15, MUC16, MUC2, MUC4, MUC5B, MUC6, MUC7, MUCL1, MUCL3, MUM1, MUS81, MUSK, MUSTN1,
MUTYH, MVB12A, MVB12B, MVD, MX1, MX2, MXD3, MXD4, MXI1, MXRA5, MXRA7, MXRA8, MYB, MYBBP1A, MYBL1, MYBL2, MYBPH, MYC, MYCBP2, MYCBPAP, MYCL, MYCLP1, MYCN, MYCNOS, MYCT1,
MYDGF, MYEF2, MYEOV, MYF5, MYF6, MYG1, MYH1, MYH10, MYH11, MYH13, MYH14, MYH15, MYH16, MYH2, MYH3, MYH4, MYH6, MYH7, MYH7B, MYH8, MYH9, MYL1, MYL10, MYL12A, MYL12B,
MYL3, MYL5, MYL6B, MYL7, MYL9, MYLK, MYLK2, MYLK3, MYNN, MYO15A, MYO15B, MYO16, MYO18A, MYO18B, MYO19, MYO1A, MYO3B, MYO5B, MYO6, MYO7B, MYO9A, MYO9B, MYOC, MYOCD, MYOD1,
MYOF, MYOG, MYOM1, MYOM2, MYOM3, MYORG, MYOT, MYOZ1, MYOZ2, MYOZ3, MYPN, MYPOP, MYRF, MYRFL, MYRIP, MYSM1, MYT1, MYT1L, MZB1, MZF1, MZT1, MZT2A, MZT2B, N4BP2, N4BP2L1,
NAA10, NAA11, NAA16, NAA25, NAA30, NAA35, NAA38, NAA50, NAA80, NAAA, NAALAD2, NAALADL1, NAALADL2, NAB1, NAB2, NABP1, NACA, NACA2, NACA3P, NACA4P, NACAD, NADK, NADK2, NAE1, NAGA,
NAGK, NAGLU, NAGPA, NAGS, NAIF1, NALCN, NALF1, NAMPTP1, NANOG, NANOGNB, NANOS1, NANP, NAP1L1, NAP1L3, NAP1L4, NAP1L5, NAP1L6P, NAPEPLD, NAPG, NAPRT, NAPSA, NARS2, NAT1, NAT10, NAT16,
NAT9, NATD1, NAV1, NAV2, NAV3, NAXE, NBAS, NBEA, NBEAL1, NBEAL2, NBN, NBPF1, NBPF10, NBPF11, NBPF12, NBPF20, NBPF22P, NBPF3, NBPF4, NBPF6, NBPF7P, NBPF8, NBPF9, NBR2, NCAM1,
NCAPD3, NCAPG, NCAPG2, NCAPH, NCBP1, NCBP2, NCBP3, NCCRP1, NCEH1, NCF1, NCF1C, NCK2, NCKAP1, NCKAP1L, NCKAP5, NCKAP5L, NCKIPSD, NCLN, NCMAP, NCOA1, NCOA2, NCOA3, NCOA4, NCOA5, NCOA6,
NCOA7, NCOR1, NCOR1P2, NCOR2, NCR1, NCSTN, NDC1, NDC80, NDE1, NDEL1, NDFIP1, NDFIP2, NDN, NDNF, NDOR1, NDP, NDRG1, NDRG2, NDRG4, NDST1, NDST2, NDST3, NDST4, NDUFA1, NDUFA10,
NDUFA11, NDUFA12, NDUFA13, NDUFA2, NDUFA3, NDUFA5, NDUFA6, NDUFA7, NDUFA8, NDUFA9, NDUFAB1, NDUFAF1, NDUFAF3, NDUFAF5, NDUFAF6, NDUFAF7, NDUFAF8, NDUFB1, NDUFB11, NDUFB2, NDUFB3, NDUFB5, NDUFB6, NDUFB7, NDUFB8,
NDUFB9, NDUFC2, NDUFS1, NDUFS2, NDUFS3, NDUFS4, NDUFS7, NDUFS8, NDUFV1, NDUFV2, NDUFV3, NEBL, NECAB1, NECAB3, NECAP1, NECAP2, NECTIN4, NEDD4, NEDD4L, NEDD9, NEFH, NEFL, NEFM, NEIL2, NEIL3,
NEK1, NEK10, NEK11, NEK4, NEK6, NEK8, NELFA, NELFB, NELFCD, NELFE, NEMF, NENF, NEO1, NES, NET1, NETO2, NEU1, NEU2, NEU3, NEU4, NEURL1, NEURL3, NEURL4, NEUROD2, NEUROD4,
NEUROD6, NEUROG1, NEUROG3, NEXN, NF2, NFAM1, NFASC, NFAT5, NFATC1, NFATC2, NFATC2IP, NFATC3, NFATC4, NFE2, NFE2L1, NFE2L2, NFE2L3, NFIA, NFIA-AS1, NFIB, NFIC, NFIL3, NFIX, NFKB2, NFKBIB,
NFKBID, NFKBIE, NFKBIL1, NFKBIZ, NFRKB, NFS1, NFU1, NFX1, NFXL1, NFYA, NFYB, NFYC, NGDN, NGEF, NGLY1, NGRN, NHEJ1, NHERF1, NHERF2, NHERF4, NHLH1, NHLH2, NHLRC3, NHP2, NHS,
NHSL1, NHSL1-AS1, NHSL2, NIBAN2, NIBAN3, NICN1, NICOL1, NID2, NIF3L1, NIFK, NIN, NINL, NIP7, NIPA1, NIPAL3, NIPBL, NIPSNAP1, NIPSNAP2, NIPSNAP3A, NIPSNAP3B, NKAIN1, NKAIN3, NKAIN4, NKAP, NKAPD1,
NKAPL, NKAPP1, NKD1, NKD2, NKG7, NKIRAS1, NKRF, NKTR, NKX1-1, NKX1-2, NKX2-1, NKX2-2, NKX2-3, NKX2-4, NKX2-5, NKX2-6, NKX3-1, NKX3-2, NKX6-2, NKX6-3, NLE1, NLGN1, NLGN2, NLGN3, NLGN4X,
NLGN4Y, NLN, NLRC3, NLRP1, NLRP11, NLRP12, NLRP13, NLRP6, NLRP7, NLRX1, NME2, NME3, NME4, NME5, NME6, NMNAT3, NMRK1, NMRK2, NMS, NMU, NNAT, NNT, NOA1, NOB1, NOC2L,
NOC3L, NOC4L, NOCT, NOL10, NOL12, NOL4L, NOL6, NOL7, NOL8, NOL9, NOLC1, NOM1, NOMO1, NOMO2, NOMO3, NONO, NOP14, NOP2, NOP53, NOP56, NOP56P1, NOP58, NOP9, NOPCHAP1, NOS1,
NOS1AP, NOS2, NOS3, NOSIP, NOSTRIN, NOTCH2, NOTCH2NLA, NOTCH3, NOTCH4, NOTO, NOTUM, NOVA1, NOX4, NOXA1, NOXO1, NOXRED1, NPAP1, NPAS1, NPAS2, NPAS3, NPAS4, NPAT, NPC1, NPC1L1, NPCDR1,
NPDC1, NPEPL1, NPFF, NPHP1, NPHP3, NPHP4, NPIPA1, NPIPA3, NPIPB3, NPL, NPM1, NPM1P28, NPM1P32, NPM1P39, NPM2, NPM3, NPNT, NPPB, NPRL3, NPTN, NPTX1, NPTX2, NPTXR, NPVF, NPW,
NQO2, NR0B2, NR1D1, NR1D2, NR1H2, NR1H3, NR1H4, NR1I2, NR1I3, NR2C2, NR2C2AP, NR2E1, NR2E3, NR2F1, NR2F2, NR2F6, NR3C1, NR3C2, NR4A1, NR4A2, NR4A3, NR5A2, NR6A1, NRAP, NRARP,
NRAS, NRBF2, NRBP2, NRCAM, NRDC, NRDE2, NREP, NRF1, NRG1, NRG2, NRG3, NRGN, NRIP1, NRIP2, NRIP3, NRL, NRM, NRP1, NRP2, NRSN1, NRXN1, NRXN2, NRXN3, NSA2, NSD1,
NSDHL, NSFL1C, NSG2, NSL1, NSMAF, NSMCE3, NSMCE4A, NSMF, NSRP1, NSUN2, NSUN3, NSUN4, NSUN5, NSUN5P1, NSUN5P2, NSUN6, NT5C1B-RDH14, NT5C3A, NT5C3B, NT5DC2, NT5E, NT5M, NTAN1, NTHL1, NTM,
NTM-AS1, NTMT1, NTMT2, NTN1, NTN4, NTNG1, NTPCR, NTRK1, NTRK2, NTRK3, NUAK1, NUAK2, NUBPL, NUCB1, NUCB2, NUCKS1, NUCLEOLIN, NUDC, NUDCD1, NUDCD2, NUDCD3, NUDT1, NUDT10, NUDT11, NUDT13,
NUDT15, NUDT16, NUDT16L1, NUDT16L2P, NUDT17, NUDT18, NUDT19, NUDT2, NUDT21, NUDT22, NUDT3, NUDT4, NUDT5, NUDT6, NUDT7, NUDT8, NUDT9, NUF2, NUFIP1, NUGGC, NUMA1, NUMB, NUMBL, NUP107, NUP133,
NUP153, NUP155, NUP160, NUP188, NUP205, NUP210, NUP210L, NUP210P1, NUP214, NUP35, NUP37, NUP42, NUP43, NUP50, NUP54, NUP58, NUP62, NUP62CL, NUP85, NUP93, NUP98, NUPR1, NUS1, NUTM1, NUTM2B,
NUTM2D, NUTM2E, NUTM2F, NUTM2G, NVL, NWD1, NWD2, NXF1, NXF2, NXF3, NXF4, NXN, NXNL2, NXPE1, NXPE2, NXPE3, NXPE4, NXPH1, NXPH2, NXPH3, NXPH4, NXT2, NYAP1, NYAP2, NYNRIN,
OAF, OAS1, OAS3, OASL, OAT, OAZ1, OBI1, OBP2B, OBSCN, OBSCN-AS1, OBSL1, OCEL1, OCIAD1, OCIAD2, OCLM, OCSTAMP, ODAD1, ODAD3, ODAPH, ODC1, ODF2, ODR4, OFCC1, OFD1, OGDH,
OGDHL, OGFOD2, OGFOD3, OGFR, OGFRL1, OGFRP1, OGG1, OGN, OGT, OLAH, OLFM1, OLFM3, OLFML2A, OLFML3, OLIG1, OLIG2, OLR1, OMA1, ONECUT1, ONECUT2, ONECUT3, OOEP, OPA3, OPALIN, OPHN1,
OPLAH, OPRL1, OPRPN, OPTC, OPTN, OR2M1P, OR52B6, OR5E1P, OR7E85P, ORAI1, ORAI2, ORC1, ORC2, ORC3, ORC4, ORC5, ORC6, ORMDL3, OS9, OSBP2, OSBPL10, OSBPL11, OSBPL2, OSBPL5, OSBPL6,
OSBPL7, OSBPL9, OSCAR, OSCP1, OSER1, OSGEPL1, OSGIN1, OSGIN2, OSMR, OSR1, OSR2, OSTN, OTC, OTOA, OTOF, OTOG, OTOL1, OTOP1, OTOS, OTP, OTUB1, OTUB2, OTUD1, OTUD3, OTUD4,
OTUD5, OTUD7A, OTUD7B, OTULIN, OTULINL, OTX1, OTX2, OVCA2, OVCH1, OVCH2, OVGP1, OVOL1, OVOL2, OXA1L, OXCT1, OXCT2, OXLD1, OXR1, OXTR, P2RX1, P2RX2, P2RX4, P2RX6, P2RY11, P3H1,
P3H2, P3H3, P3H4, P4HA1, P4HA2, P4HA3, P4HB, P4HTM, PA2G4, PABIR1, PABIR2, PABIR3, PABPC1, PABPC1L, PABPC1L2A, PABPC1L2B, PABPC1P13, PABPC3, PABPC4, PABPC5, PABPN1, PABPN1L, PACRG, PACRGL, PACS1,
PACS2, PACSIN3, PADI1, PADI2, PADI4, PAEP, PAF1, PAFAH1B1, PAG1, PAGE1, PAGE3, PAGE4, PAGR1, PAH, PAICS, PAK1, PAK3, PAK4, PAK6, PAK6-AS1, PALB2, PALD1, PALLD, PALM, PALM2AKAP2,
PALM3, PALMD, PALS1, PAM, PAM16, PAN3, PANK1, PANK2, PANX1, PANX2, PANX3, PAOX, PAPLN, PAPOLA, PAPOLB, PAPOLG, PAPPA2, PAQR3, PAQR6, PAQR7, PAQR8, PAQR9, PARD3, PARD3B, PARD6A,
PARD6G, PARG, PARK7, PARL, PARM1, PARN, PARP1, PARP10, PARP11, PARP12, PARP14, PARP15, PARP16, PARP2, PARP3, PARP4, PARP6, PARP8, PARP9, PARPBP, PARS2, PARVB, PASK, PATL1, PATL2,
PATZ1, PAWR, PAX1, PAX2, PAX3, PAX4, PAX5, PAX6, PAX7, PAX8, PAX9, PAXBP1, PAXIP1, PAXX, PBDC1, PBLD, PBRM1, PBX1, PBX2, PBX3, PBX4, PBXIP1, PC, PCBD1, PCBD2,
PCBP3, PCBP4, PCCA, PCCB, PCDH1, PCDH11X, PCDH11Y, PCDH15, PCDH17, PCDH19, PCDH20, PCDH7, PCDHB13, PCDHB16, PCDHGA1, PCDHGA11, PCDHGA12, PCDHGA2, PCDHGB1, PCDHGC4, PCDHGC5, PCED1A, PCED1B, PCED1CP, PCF11,
PCGF1, PCGF2, PCGF6, PCID2, PCIF1, PCK1, PCK2, PCLAF, PCLO, PCM1, PCMTD2, PCNA, PCNP, PCNT, PCNX1, PCNX2, PCNX3, PCNX4, PCP2, PCP4, PCP4L1, PCSK1, PCSK1N, PCSK2, PCSK4,
PCSK5, PCSK6, PCSK7, PCYOX1, PCYOX1L, PCYT1A, PCYT1B, PDC, PDCD11, PDCD1LG2, PDCD2, PDCD2L, PDCD4, PDCD5, PDCD6, PDCD7, PDE11A, PDE12, PDE1C, PDE4A, PDE4C, PDE4D, PDE4DIP, PDE5A, PDE6D,
PDE6G, PDE6H, PDE7B, PDF, PDGFA, PDGFRA, PDGFRB, PDGFRL, PDHA1, PDHA2, PDHB, PDHX, PDIA2, PDIA3, PDIA4, PDIA5, PDIA6, PDK1, PDK2, PDK3, PDK4, PDLIM2, PDLIM4, PDLIM5, PDLIM7,
PDP1, PDP2, PDPK1, PDPK2P, PDPN, PDPR, PDRG1, PDS5A, PDS5B, PDSS1, PDSS2, PDX1, PDXDC1, PDXDC2P-NPIPB14P, PDXK, PDXP, PDZD11, PDZD2, PDZD7, PDZD9, PDZK1IP1, PDZRN3, PDZRN4, PEAK1, PEAK3,
PECAM1, PECR, PEF1, PEG10, PEG3, PELI3, PELO, PELP1, PEMT, PEPD, PER1, PER2, PER3, PERM1, PES1, PEX1, PEX10, PEX11A, PEX11B, PEX11G, PEX12, PEX13, PEX14, PEX16, PEX19,
PEX2, PEX26, PEX3, PEX39, PEX5L, PEX6, PEX7, PFDN1, PFDN2, PFDN4, PFKL, PFKM, PFKP, PFN1, PFN1P3, PFN1P6, PFN2, PFN3, PFN4, PGA3, PGA4, PGA5, PGAM1, PGAM2, PGAM4,
PGAM5, PGAP1, PGAP2, PGAP3, PGBD1, PGBD2, PGBD4, PGBD5, PGBDF, PGC, PGD, PGGHG, PGGT1BP1, PGK2, PGLS, PGM3, PGM5, PGPEP1L, PGR, PGRMC1, PGRMC2, PGS1, PHACTR1, PHACTR2, PHACTR3,
PHACTR4, PHAF1, PHAX, PHB2, PHC1, PHC1P1, PHC2, PHC3, PHETA1, PHETA2, PHEX, PHF1, PHF10, PHF11, PHF12, PHF13, PHF14, PHF19, PHF2, PHF20, PHF20L1, PHF21A, PHF21B, PHF23, PHF24
